# Human papillomavirus infectious disease

Organism: Rattus norvegicus
Source: Alliance of Genome Resources disease annotations
Evidence codes: IEA electronic annotation

A viral infectious disease that has material basis in human papillomaviruses, which establish productive infections only in the stratified epithelium of the skin or mucous membranes. These viruses cause warts and sometimes tumors. They are transmitted by sexual contact.

Associated genes (22):
- Gstm1 (glutathione S-transferase mu 1): implicated via orthology, IEA based on GSTM1 (Hsa)
- Tlr3 (toll-like receptor 3): marker via orthology, IEA based on TLR3 (Hsa)
- Gstm2 (glutathione S-transferase mu 2): implicated via orthology, IEA based on GSTM1 (Hsa)
- Ccng1 (cyclin G1): marker via orthology, IEA based on CCNG1 (Hsa)
- Adar (adenosine deaminase, RNA-specific): implicated via orthology, IEA based on ADAR (Hsa)
- Mx2 (MX dynamin like GTPase 2): marker via orthology, IEA based on MX1 (Hsa)
- Tlr9 (toll-like receptor 9): marker via orthology, IEA based on TLR9 (Hsa)
- Mx1 (MX dynamin like GTPase 1): marker via orthology, IEA based on MX1 (Hsa)
- Egfr (epidermal growth factor receptor): marker via orthology, IEA based on EGFR (Hsa)
- Foxp3 (forkhead box P3): implicated via orthology, IEA based on FOXP3 (Hsa)
- Ube3a (ubiquitin protein ligase E3A): implicated via orthology, IEA based on UBE3A (Hsa)
- RT1-Db2 (RT1 class II, locus Db2): implicated via orthology, IEA based on HLA-DRB1 (Hsa)
- Fgfr3 (fibroblast growth factor receptor 3): implicated via orthology, IEA based on FGFR3 (Hsa)
- Cdkn2b (cyclin-dependent kinase inhibitor 2B): marker via orthology, IEA based on CDKN2A (Hsa)
- Cdkn2a (cyclin-dependent kinase inhibitor 2A): marker via orthology, IEA based on CDKN2A (Hsa)
- Il1rl1 (interleukin 1 receptor-like 1): marker via orthology, IEA based on IL1RL1 (Hsa)
- RT1-Hb-ps1 (RT1 class II, locus Hb, pseudogene 1): implicated via orthology, IEA based on HLA-DPB1 (Hsa)
- Mir21 (microRNA 21): marker via orthology, IEA based on MIR21 (Hsa)
- Cd274 (CD274 molecule): marker via orthology, IEA based on CD274 (Hsa)
- Mir20a (microRNA 20a): marker via orthology, IEA based on MIR20A (Hsa)
- RT1-Db1 (RT1 class II, locus Db1): implicated via orthology, IEA based on HLA-DRB1 (Hsa)
- Mthfr (methylenetetrahydrofolate reductase): implicated via orthology, IEA based on MTHFR (Hsa)

Further genes annotated to more specific terms (44):
- Ccl20 (C-C motif chemokine ligand 20)
- Cib1 (calcium and integrin binding 1)
- Ctla4 (cytotoxic T-lymphocyte-associated protein 4)
- Cxcr4 (C-X-C motif chemokine receptor 4)
- Ifna12l (interferon alpha 12 like)
- Ifna4 (interferon, alpha 4)
- Ifna4l1 (interferon, alpha 4 like 1)
- Ifna5 (interferon, alpha 5)
- Il10 (interleukin 10)
- Il12b (interleukin 12B)
- Il2 (interleukin 2)
- Il21 (interleukin 21)
- Il4 (interleukin 4)
- Il6 (interleukin 6)
- Il7 (interleukin 7)
- Kir3dl1 (killer cell immunoglobulin like receptor, three Ig domains and long cytoplasmic tail 1)
- Klrk1 (killer cell lectin like receptor K1)
- LOC120103158 (interferon alpha-12-like)
- LOC120103159 (interferon alpha-12-like)
- LOC120103160 (interferon alpha-12-like)
- LOC120103161 (interferon alpha-12-like)
- LOC120103162 (interferon alpha-1-like)
- Myd88 (MYD88, innate immune signal transduction adaptor)
- Ncr1 (natural cytotoxicity triggering receptor 1)
- Nlrp1a (NLR family, pyrin domain containing 1A)
- Nlrp1b (NLR family, pyrin domain containing 1B)
- Nlrp3 (NLR family, pyrin domain containing 3)
- Pdcd1 (programmed cell death 1)
- Ptpn11 (protein tyrosine phosphatase, non-receptor type 11)
- Ptpn6 (protein tyrosine phosphatase, non-receptor type 6)
- Rhoh (ras homolog family member H)
- RT1-B (RT1 class II, locus B)
- RT1-Bb (RT1 class II, locus Bb)
- Serpinf1 (serpin family F member 1)
- Tap1 (transporter 1, ATP binding cassette subfamily B member)
- Tgfb1 (transforming growth factor, beta 1)
- Tlr2 (toll-like receptor 2)
- Tlr4 (toll-like receptor 4)
- Tlr7 (toll-like receptor 7)
- Tlr8 (toll-like receptor 8)
- Tmc6 (transmembrane channel like 6)
- Tmc8 (transmembrane channel-like 8)
- Tnf (tumor necrosis factor)
- Tnfrsf18 (TNF receptor superfamily member 18)

Identifier: DOID:11166
Synonyms: HPV; Papillomavirus Infection; papillomavirus infections; papillomavirus infectious disease
Parent terms: is a DNA Virus Infections; is a Uterine Cervical Neoplasms; is a Tumor Virus Infections
Child terms with annotated genes: recurrent respiratory papillomatosis (12); common wart (2); skin papilloma (40)
